Acromicria
Homo sapiens, DisGeNET, all sources

UMLS: C1386091
Class: Congenital Abnormality

Score 0.1 to 0.3 (12):
- SNHG14 (small nucleolar RNA host gene 14)
- NDN (necdin, MAGE family member)
- SNRPN (small nuclear ribonucleoprotein polypeptide N)
- MKRN3 (makorin ring finger protein 3)
- HERC2 (HECT and RLD domain containing E3 ubiquitin protein ligase 2)
- MKRN3-AS1 (MKRN3 antisense RNA 1)
- NPAP1 (nuclear pore associated protein 1)
- MAGEL2 (MAGE family member L2)
- PWAR1 (Prader Willi/Angelman region RNA 1)
- SNORD115-1 (small nucleolar RNA, C/D box 115-1)
- PWRN1 (Prader-Willi region non-protein coding RNA 1)
- SNORD116-1 (small nucleolar RNA, C/D box 116-1)

Score below 0.1, mostly text-mined (1):
UROD
